# Autosomal dominant limb-girdle muscular dystrophy type 1A ORPHA:266

Organism: Homo sapiens
Source: Enrichr library Orphanet Augmented 2021
Set type: genes associated with a disease
Resource: http://www.orphadata.org/

Genes (101):
MYOM2, SLC25A12, CAPN3, SLN, CAV3, TXLNB, MYOM1, LMOD2, ASB10, HSPB3, ETFDH, SMYD1, AGL, PGAM2, SMPX, NPY6RP, MYF6, NT5C1A, ASB15, CMYA5, ABRA, UBR3, LMOD3, ART1, EPM2A,
MYBPC1, NEB, NDUFS1, MYOT, LRRC14B, CKM, RPL3L, PPP1R3A, NIPSNAP3B, KLHL40, KLHL41, TRDN, COX6A2, CSRP3, KLHL38, MYL3, MYL2, NRAP, DMD, HHATL, PKD2L2, SRL, MYH8, HJV, PPDPFL,
APOBEC2, NIPSNAP2, RPL7P3, ACTN2, DUSP29, IDH3A, PLN, CASQ2, ZNF106, CASQ1, IDI2, LRRC39, TRIM63, MYH2, MYOZ2, LDB3, PTPN20, CPEB3, XIRP2, KLHL3, MLIP, LRRC30, KBTBD12, FHL5, DCAF6,
ACADM, CACNA1S, TTN, NNT, CKMT2, AMPD1, ASB14, SGCA, C10orf71, MYH1, VGLL2, MYH6, FILIP1, MYL1, YIPF7, MYH7, AKAP6, FSD2, DHRS7C, PEBP4, ART3, MYH7B, FBXO40, ASB5, SMCO1,
KBTBD13
